Organism: Homo sapiens
Source: Enrichr library Rummagene kinases
Set type: gene sets mined from supplementary tables of open-access papers
Resource: https://rummagene.com/

Genes (39):
AVPR2, DENR, EAPP, ECHDC2, EFHC1, GNAI3, INF2, JTB, KDM7A, KLF6, LONRF1, LZIC, MICU1, MRC1, NUDCD3, OTUD7B, PDPR, PPP6R2, PRDM15, PTRH1, RILP, RTN4RL2, SEMA3D, SRP9, TAF2,
TBCD, TMEM129, TMEM33, TRAM1L1, TTC13, TTLL11, TYW1, TYW1B, UBA1, USP33, VEGFA, WLS, XPNPEP1, ZC3HC1

Gene list: PMC3702285-cddis2013211x6.pdf-176-TNK2 TNK2
Study: PMC3702285
